# membrane organization

Organism: Pseudomonas aeruginosa PAO1
Source: Gene Ontology annotations
Aspect: biological process
Evidence codes: IBA biological aspect of ancestor; IEA electronic annotation

A process which results in the assembly, arrangement of constituent parts, or disassembly of a membrane. A membrane is a double layer of lipid molecules that encloses all cells, and, in eukaryotes, many organelles; may be a single or double lipid bilayer; also includes associated proteins.

Genes annotated directly (2):
- ostA (organic solvent tolerance protein OstA): involved in, IEA
- PA4689 (hypothetical protein): involved in, IBA

Further genes annotated to more specific terms (21):
bamD, omlA, opr86, PA0938, PA2045, PA2543, PA2800, PA3239, PA3800, PA3988, PA4454, PA4456, PA4459, PA4460, PA4562, PA5568, surA, wbpH, wzx, wzy, wzz

Identifier: GO:0061024
Synonyms: cellular membrane organisation; cellular membrane organization; membrane organisation
Parent terms: is a cellular component organization
Child terms with annotated genes: protein insertion into membrane (7); membrane assembly (15); regulation of membrane lipid distribution (2); intermembrane lipid transfer (4)
